# glucose mediated signaling pathway

Organism: Homo sapiens
Source: Harmonizome dataset GO Biological Process Annotations 2025
Set type: biological process
Association: gene-biological process associations from curated gene annotations
Measurement: association by literature curation

The process in which a change in the level of mono- and disaccharide glucose trigger the expression of genes controlling metabolic and developmental processes. (Gene Ontology, GO_0010255)

Genes (7):
- MLXIPL (MLX interacting protein like)
- USF2 (upstream transcription factor 2, c-fos interacting)
- NKX6-1 (NK6 homeobox 1)
- ADCY8 (adenylate cyclase 8)
- PDHX (pyruvate dehydrogenase complex component X)
- AGER (advanced glycosylation end-product specific receptor)
- USF1 (upstream transcription factor 1)

Link: http://amigo.geneontology.org/amigo/term/GO:0010255
